GO term: negative regulation of axon regeneration
Species: Canis lupus familiaris
Database: Gene Ontology annotations
Description: Any process that stops, prevents, or reduces the frequency, rate or extent of axon regeneration.
Identifier: GO:0048681
Synonyms: down regulation of axon regeneration; down-regulation of axon regeneration; downregulation of axon regeneration
Parent terms: is a negative regulation of response to external stimulus; is a regulation of axon regeneration; is a negative regulation of neuron projection regeneration; is a negative regulation of response to wounding
Regulates: negatively regulates axon regeneration
Aspect: biological process
Evidence codes: IEA electronic annotation

Genes annotated directly: involved in, IEA (4):
- RTN4RL1 (reticulon 4 receptor like 1)
- EPHA4 (EPH receptor A4)
- PTPRS (protein tyrosine phosphatase receptor type S)
- KREMEN1 (kringle containing transmembrane protein 1)
